Transcription factor: Max (Max protein) (part 2 of 5)
Species: Mus musculus
Database: UniBind robust binding sites
Method: ChIP-seq peaks with a well-placed motif match, within 1000 bases of a transcription start site; from most of the collection's experiments

Genes with a site, most supported first, continued:
Synrg, Ggnbp2, Usp32, Ppm1d, Cltc, Tob1, Mrpl27, Eme1, Dlx4os, Dlx4, Zfp652, Zfp652os, Nfe2l1, Scrn2, Pip4k2b, Mir8102, Mien1, Gm12352, Zpbp2, Nr1d1, Smarce1, P3h4, Kat2a, Kcnh4, Ezh1,
Vat1, Etv4, Dusp3, Cfap97d1, Mpp2, Hdac5, Mir8101, Grn, Map3k14, ENSMUSG00000078635, Arhgap27, Plekhm1, Ddx5, Cep95, Bptf, Amz2, Abca8b, Fads6, Nup85, Tsen54, Rhbdf2, Srsf2, Sec14l1, Syngr2, Gm20708,
Engase, Cbx8, Ccdc40, Tbc1d16, Sgsh, Slc26a11, Bahcc1, Slc25a10, ENSMUSG00000086929, Pcyt2, Cenpx, Lrrc45, Rfng, Dnmt3a, Wdcp, Trib2, ENSMUSG00000097580, Gm22748, Cpsf3, ENSMUSG00000062352, Rrm2, Kidins220, ENSMUSG00000113774, Sox11, Gm29541,
Dus4l, Cog5, Atxn7l1, Dock4, Zfp277, G2e3, Arhgap5, Ppp2r3c, Prorp, Rps29, ENSMUSG00000099021, ENSMUSG00000105788, ENSMUSG00000106279, Mgat2, Rpl36al, 9330151L19Rik, Gm49383, Vcpkmt, Atl1, Map4k5, Frmd6, ENSMUSG00000113900, Gpr135, Six1, Slc38a6,
Fut8, ENSMUSG00000112150, Rdh11, Zfyve26, Srsf5, ENSMUSG00000112880, Acot6, Ylpm1, Vash1, Irf2bpl, Adck1, Gm5655, 1700064M15Rik, Calm1, Rin3, Slc25a29, Mir345, Dync1h1, Gm35558, Cdc42bpb, Eif5, Coa8, Bag5, Klc1, Inf2,
Cdca4, Dync2i1, Esyt2, Asb13, Net1, Idi1, Gm48574, Zmynd11, AW209491, Trim27, Gmnn, Sox4, E2f3, Wrnip1, D930007J09Rik, Prpf4b, ENSMUSG00000113170, Rpp40, Gm48746, ENSMUSG00000114638, Dek, ENSMUSG00000114681, Ninj1, Cks2, Nsd1,
Rab24, Ddx46, Hnrnpa0, Hnrnpk, Rmi1, ENSMUSG00000021557, ENSMUSG00000114526, Ercc6l2, Zfp367, Gm47513, ENSMUSG00000110393, Zfp457, Zfp874a, Gm38307, Zfp738, Lpcat1, Sdha, Ccdc127, Cast, Zcchc9, Ankra2, Utp15, Btf3, Gm9828, Ptcd2,
Mrps27, Rad17, ENSMUSG00000052293, ENSMUSG00000078941, Kif2a, 3830408C21Rik, Pde4d, Ankrd55, Mtrex, Dhx29, Pxk, Ube2e1, Kcnk5, Chchd1, ENSMUSG00000097577, Zswim8, Camk2g, Gm30108, Ap3m1, Ppif, Appl1, Selenok, Sfmbt1, Ncoa4, Timm23,
Parg, Wapl, ENSMUSG00000115007, Prxl2a, Mapk1ip1l, ENSMUSG00000114977, Atg14, Ktn1, Ap5m1, Exoc5, Abhd4, Mrpl52, Pck2, Irf9, Tm9sf1, Gm49747, Gmpr2, Nedd8, Dhrs1, Nop9, Ift88, Sap18, Mir3077, Ska3, Mrpl57,
Nup58, Rnaseh2b, Fzd3, Elp3, Bnip3l, ENSMUSG00000114446, Nudt18, Xpo7, Rcbtb2, Rb1, Sugt1, Cln5, Fbxl3, Obi1, Ipo5, Ggact, 4930594M22Rik, Oxct1, Rai14, 4930556M19Rik, Npr3, Otulinl, Marchf6, Vps13b, Pabpc1,
Zfp706, Gm26766, Rrm2b, Klf10, Deptor, Zhx2, Atad2, Fbxo32, Gm15943, Rnf139, Gm49356, Sqle, Asap1, Phf20l1, Zfat, Peg13, Ly6e, Zc3h3, Ccdc166, Puf60, Gpaa1, Gpt, Txn2, Micall1, Gtpbp1,
Cbx6, Npcd, Apobec3, ENSMUSG00000116125, ENSMUSG00000105167, Rpl3, Adsl, Cenpm, Gm20324, Gramd4, Tubgcp6, Hdac10, Plxnb2, C230037L18Rik, Zcrb1, Pphln1, Gm38144, Gm49437, ENSMUSG00000116506, Tuba1b, ENSMUSG00000116223, Smarcd1, Lima1, Gm49494, Letmd1,
ENSMUSG00000097827, Csrnp2, Nr4a1, Hoxc10, Copz1, Naa60, Gm20695, ENSMUSG00000005983, Ift38, ENSMUSG00000103481, Nmral1, Nudt16l1, Gm16861, Carhsp1, Marf1, Abcc1, Ube2v2, Mapk1, Rimbp3, Ece2, Igf2bp2, Tra2b, St6gal1, BC106179, Il1rap,
Bdh1, Gm15743, Nrros, Wdr53, Fbxo45, Eaf2, Golgb1, Gm49599, Adprh, ENSMUSG00000097576, Zdhhc23, Naa50, Atp6v1a, Bbx, Cldnd1, Mrpl39, Tiam1, Scaf4, Son, Cryzl1, Prdm15, Scaf8, Gm21926, ENSMUSG00000116838, Tfb1m,
1700102H20Rik, Serac1, Gtf2h5, Tulp4, ENSMUSG00000023809, 6530411M01Rik, Igf2r, ENSMUSG00000089525, Mrpl18, Tcp1, Wtap, Wdr27, Rgmb, Srrm2, ENSMUSG00000117488, Tsc2, Nthl1, Meiob, Mapk8ip3, Jpt2, Clcn7, Nme4, Ggnbp1, Itpr3, Zfand3,
Gm50019, Cbs, Cyp4f41-ps, Zfp472, Tnfrsf21, Cdc5l, B230354K17Rik, Slc35b2, F630040K05Rik, Gtpbp2, Mea1, Klhdc3, Plcl2, Sgo1, Yju2, Gm16712, Sh3gl1, Ubxn6, Fem1a, Rpl36, Nrtn, Dus3l, Alkbh7, Gm9320, Memo1,
Spast, Gm17315, Srsf7, Ttc39d, Eml4, ENSMUSG00000117393, Socs5, Foxn2, Rab18, Wac, ENSMUSG00000117505, Ccny, Usp14, Npc1, Trappc8, Rnf125, Rnf138, Mapre2, Zscan30, Slc39a6, Elp2, Pkd2l2, Brd8, Kif20a, Etf1,
Hspa9, Matr3, Hbegf, Wdr55, Dcp2, Dtwd2, Gm16283, Srfbp1, Snx24, Cep120, Impa2, Afg3l2, Tcf4, Mex3c, Acaa2, ENSMUSG00000088689, Gm23119, Rpl17, Gm23301, Snord58b, Smad7, Pias2, Haus1, Atp5f1a, Slc66a2,
Tshz1, Tesmin, ENSMUSG00000117739, ENSMUSG00000024869, Gm16312, Nudt8, 4833408A19Rik, Top6bl, Rbm4b, Pacs1, Kat5, Cdca5, Zfpl1, Sac3d1, Atg2a, Sf1, Rps6ka4, Rcor2, Hnrnpul2, Ttc9c, Ganab, Mta2, ENSMUSG00000114220, Incenp, ENSMUSG00000118100,
Gm50324, Fth1, Rab3il1, Fads3, Fen1, Tmem258, Tmem132a, Dtx4, ENSMUSG00000086213, Klf9, Apba1, Zng1, Jak2, Uhrf2, Rnls, Fgfbp3, Hhex, Gm38345, Exoc6, Fra10ac1, Noc3l, Sorbs1, Tm9sf3, Ubtd1, Slc25a28,
BC037704, Scd1, Ldb1, Borcs7, Nt5c2, Taf5, Sh3pxd2a, Slk, Dusp5, Gm50394, Gpam, ENSMUSG00000118099, Acsl5, Casp7, Ccdc186, Eno4, Nanos1, Eif3a, Meig1, Nudt5, Cdc123, Sec61a2, ENSMUSG00000085818, Usp6nl, ENSMUSG00000118578,
Rsu1, Gm13270, Spopl, Arrdc1, Anapc2, Ssna1, Uap1l1, Sapcd2, Dnlz, ENSMUSG00000086779, Ralgds, Cfap77, Dync2i2, Tbc1d13, Miga2, Ier5l, BC005624, Usp20, Ciz1, Dpm2, St6galnac4, Fpgs, Ttc16, Ptrh1, Niban2,
Gm13523, Fbxw2, Phf19, Nek6, Wdr38, ENSMUSG00000085755, Orc4, Mbd5, Arl6ip6, Prpf40a, Cers6, Gorasp2, Gm26558, Mtx2, Fkbp7, Itprid2, Fam171b, Ttc17, Commd9, Cd44, Depdc7, Rcn1, Kif18a, Bub1b, Rmdn3,
Gchfr, Vps18, Itpka, Hypk, Serinc4, Sord, ENSMUSG00000081219, Bloc1s6, Bloc1s6os, Dut, Usp8, Ciao1, Tmem127, Mtln, Bcl2l11, Ddrgk1, Ap5s1, Tmem230, Tmx4, Jag1, Ndufaf5, Esf1, Kif16b, Smim26, Ralgapa2,
Nxt1, Apmap, Srxn1, Tbc1d20, Rbck1, Bcl2l1, Mapre1, Raly, Spag4, Nfs1, Romo1, Cnbd2, Scand1, Tgif2, 5730471H19Rik, Rbl1, Mybl2, Fitm2, ENSMUSG00000053353, Stk4, Ctsa, Neurl2, Pltp, Cse1l, Ddx27,
Gm14321, Ptpn1, Pard6b, Rtf2, LOC118568483, Stx16, Gnasas1, Psma7, Ss18l1, Ythdf1, Polr3k, Mrps28, Rbis, Nceh1, Phc3, Prkci, Skil, Zfp639, Ttc14, Fxr1, Gm43077, Mccc1, Mccc1os, Spry1, Gm42922,
Pcdh18, Rab33b, Gm38160, Gm37170, 1700007F19Rik, ENSMUSG00000104586, Siah2, 4930593A02Rik, Ift80, Smc4, Glt28d2, Gm37240, ENSMUSG00000106508, Rps3a1, Gm37933, Mettl25b, Isg20l2, Pmf1, Mir7011, Lmna, Khdc4, Gm43714, Slc50a1, Jtb, Crtc2,
Dennd4b, Chtop, S100a13, S100a1, Psmb4, Ca14, Bola1, Pde4dip, Gdap2, Wdr3, Csde1, Dennd2c, Bcas2, Trim33, Tmem167b, Gpsm2, Bcar3, Ank2, Larp7, Zgrf1, Ap1ar, Gm43653, Elovl6, Gm35986, Ppa2,
Gm43254, Ube2d3, 4930539J05Rik, Tspan5, Pkn2, Gm43646, 9530052C20Rik, Lmo4, Ddah1, Syde2, Rabggtb, ENSMUSG00000065463, Gm43400, Zranb2, ENSMUSG00000105834, Lrrc40, Gm43362, Rab2a, Trp53inp1, Virma, Rad54b, Tmem64, Osgin2, Cpne3, Rmdn1,
Ggh, Nkain3, Fbxl4, Bach2, C9orf72, ENSMUSG00000084828, Smu1, Nfx1, Stoml2, Tpm2, Gba2, Rgp1, Glipr2, Gne, Rnf38, Polr1e, Slc25a51, Tbc1d2, Tmeff1, Slc44a1, Pakap, Dnajc25, ENSMUSG00000092345, Slc31a2, Trim32,
Nfib, Ttc39b, Psip1, Gm49890, Tusc1, Dock7, Pgm1, Slc35d1, Oma1, Cimap2, Cyb5rl, Mrpl37, Tmem59, Tceanc2, Magoh, Kti12, Rnf11, Mast2, Ipp, Prdx1, Tesk2, Urod, Rps8, Gm26330, Snord55,
B4galt2, Gm12841, Atp6v0b, Elovl1, Nfyc, Ppt1, Thrap3, Ago3, Sfpq, Ak2, Mecr, Rcc1, Atp5if1, Gm12999, Ppp1r8, Nudc, Gpn2, Pigv, Arid1a, Ubxn11, Pdik1l, Man1c1, Hmgcl, Zfp46, Ddost,
Otud3, Dhrs3, Klhl21, Rpl22, Kcnab2, Lrrc47, Rer1, Morn1, Cfap74, Gnb1, Ssu72, Mrpl20, Ccnl2, Cdk6, Krit1, Ankib1, Dbf4, Abcb1b, Gm5106, Sema3e, Phtf2, Tmem60, Napepld, 5031425E22Rik, ENSMUSG00000105987,
Nup42, Abcb8, Abcf2, Nub1, Galnt11, ENSMUSG00000054116, Actr3b, Rbm33, Nom1, Tyms, Gm9924, Rbks, Babam2, ENSMUSG00000097271, Nsd2, Rnf4, Grpel1, 2210406O10Rik, Man2b2, Rab28, Cpeb2, Fbxl5, Gm43182, Gm42555, Med28,
Dhx15, 9230114K14Rik, Sepsecs, Wdr19, Pds5a, Gm43323, Tmem33, Gm40314, Commd8, Rasl11b, Aasdh, Srp72, Hopx, ENSMUSG00000087541, Polr2b, Noa1, Rufy3, Rchy1, Thap6, Cdkl2, Scarb2, Hnrnpd, Rpl5, Dipk1a, Ccdc18,
Tmed5, Idua, Gm35315, Gtpbp6, Ddx51, Noc4l, Ep400, Gm15559, Sart3, Iscu, Git2, Sppl3, Triap1, Gatc, Gcn1, Plbd2, Ddx54, Rita1, Aldh2, Gm42879, Vps29, Rad9b, Atp2a2, Psmd9, Cfap251,
Bcl7a, ENSMUSG00000087336, Gm49027, Vps33a, Denr, Ccdc62, Vps37b, ENSMUSG00000106261, Gtf2h3, Eif2b1, Ccdc92, Zfp664, Aacs, Mrps17, Psph, Cct6a, Nupr2, Gusb, Crcp, Asl, Rhbdd2, Por, Ssc4d, Polr2j, Plod3,
Znhit1, Mospd3, Agfg2, Lamtor4, Get4, Adap1, Lfng, Gm43703, Foxk1, Ap5z1, Wipi2, Fbxl18, Zkscan14, Gm15409, ENSMUSG00000108207, Gm42791, 5930430L01Rik, Hmgb1, ENSMUSG00000106674, Brca2, Pds5b, Slc25a13, Rpa3, Umad1, Gm45062,
Met, Capza2, ENSMUSG00000098767, Lsm8, ENSMUSG00000106874, Gm26021, Atp6v1f, Ahcyl2, Tmem209, Ssmem1, Chchd3, Slc35b4, Stmp1, Fmc1, Klrg2, Mrps33, Zfp786, Osbpl3, Nt5c3, Vmn1r4, Ppm1k, Abcg2, Rpia, Rmnd5a, Immt,
Gm44771, Mrpl19, Mrpl53, ENSMUSG00000087578, Paip2b, Dusp11, 4930553P18Rik, Mcm2, Tmem43, Rbsn, Kbtbd8, ENSMUSG00000085413, Mitf, Foxp1, Shq1, Ppp4r2, Pdzrn3, Arl8b, Rad18, Thumpd3, Gm43868, Gt(ROSA)26Sor, Vhl, Irak2, Zfp248,
Ankrd26, C1rl, Phb2, Emg1, Tpi1, Gapdh, Ltbr, Tigar, Cracr2a, Tead4, Foxm1, Rhno1, Crebl2, Atf7ip, Gm44140, Gm43909, Bhlhe41, Caprin2, Ube2s, Zfp28, Zfp446, Bicra, Bbc3, Gm45508, Strn4,
Fkrp, Dact3, 9330104G04Rik, Ppp5c, Ccdc61, Irf2bp1, Opa3, Rtn2, ENSMUSG00000108854, Ercc2, Smg9, Plaur, Arhgef1, Zfp526, Dedd2, Cic, Lipe, Coq8b, Zfp59, Dyrk1b, Timm50, Spint2, Dpf1, Zfp27, Mir7668,
Tbcb, Polr2i, Kmt2b, Mir3569, Gpi1, Garre1, Pepd, Cebpg, ENSMUSG00000108333, Faap24, ENSMUSG00000097509, Ankrd27, 2610021A01Rik, Pold1, Ptov1, Rras, Pih1d1, Aldh16a1, Kash5, Snrnp70, Sphk2, Rpl18, Grin2d, Mtmr10, Gm45212,
Nr2f2, ENSMUSG00000087896, Det1, ENSMUSG00000108791, Mfge8, Blm, Sec11a, 2900076A07Rik, Btbd1, Efl1, Saxo2, Ctsc, Tmem135, Gm44995, Tmem126a, Gm44907, Tmem126b, Ddias, Prcp, Thap12, ENSMUSG00000086477, Xrra1, Spcs2, P2ry2, Anapc15,
Rrm1, Trim68, Cavin3, Gm45667, Trim3, Taf10, Akip1, Sbf2, Mical2, Psma1, Pde3b, 4933406I18Rik, Snord14a, Rps13, Gm44777, Rps15a, Gde1, Lyrm1, Dcun1d3, Eef2k, Polr3e, Mettl9, Rbbp6, ENSMUSG00000108452, Il4ra,
Xpo6, Spns1, Rabep2, Bola2, Slx1b, Ppp4c, Ino80e, Hirip3, Maz, Zfp553, Zfp747, Zfp747l1, 1700008J07Rik, Gm39090, Fbxl19, Setd1a, Kat8, Prss36, Ate1, Plekha1, ENSMUSG00000086108, 2310057M21Rik, Zranb1, Uros, Bccip,
Bnip3, Gm45785, Mob2, Tspan32os, Tnfrsf22, Pnpla6, Rab20, ENSMUSG00000096957, Naxd, Cars2, Tubgcp3, 4931415C17Rik, Cul4a, Pcid2, Upf3a, Champ1, Coprs, Fbxo25, Atp7b, Alg11, Gins4, Plekha2, ENSMUSG00000110148, Tacc1, Hgsnat,
Erlin2, Plpbp, ENSMUSG00000091154, Brf2, Rab11fip1, Gtf2e2, ENSMUSG00000049476, Mfhas1, Dlc1, Mtnr1a, Ufsp2, Cfap96, Irf2, Gm16675, Trappc11, Rwdd4a, Cdkn2aip, Wwc2, Galnt7, ENSMUSG00000110289, Nek1, Zfp964, Gmip, Nr2c2ap, Cope,
Ddx49, Ell, Colgalt1, Ap1m1, Calr3, 1700030K09Rik, Large1, Hmox1, Arhgap10, ENSMUSG00000097882, Otud4, Elmod2, Tecr, Asf1b, Gm10644, Trmt1, ENSMUSG00000003812, Prdx2, Thsd8, Hook2, Get3, 4921524J17Rik, 1700051O22Rik, Herpud1, Setd6,
Cnot1, 4930513N10Rik, Slc38a7, Phaf1, Zdhhc1, Ctcf, Pard6a, Acd, Dus2, Ddx28, Utp4, Derpc, Pdf, Wwp2, Zfp821, Tmem231, Atmin, Plcg2, Mbtps1, Gins2, ENSMUSG00000097773, Clmb, Map1lc3b, ENSMUSG00000074052, Zc3h18,
Mvd, Piezo1, 2810013P06Rik, Spg7, Abcb10, Cog2, Exoc8, Sprtn, Egln1, Irf2bp2, Rbm34, Pard3, Cwf19l2, Tmem123, Yap1, Gm45494, Cep57, Mre11a, Ankrd49, Panx1, Bkgd, Taf1d, Cep295, Zfp266, Carm1,
Ldlr, ENSMUSG00000097155, Ccdc159, Tmem205, Anln, Dpy19l1, Gm47772, Herpud2, Gm29642, Septin7, Zbtb44, ENSMUSG00000111673, St3gal4, 4930581F22Rik, Rpusd4, Sir2l1, Chek1, Msantd2, Tbrg1, Dpagt1, Sik3, Ncam1, Pih1d2, Nkapd1, Alg9,
Mir34b, Mir34c, Idh3a, Ube2q2, Fbxo22, Imp3, Ppcdc, Nptn, Arih1, Myo9a, Senp8, Anp32a, 2300009A05Rik, Gm16759, Hacd3, Mtfmt, Zfp609, Ppib, Rps27l, Ice2, Pigb, Pigbos1, Rsl24d1, Cilk1, ENSMUSG00000065037,
C920006O11Rik, Phip, Hmgn3, Gm29054, Elovl4, Ttk, Dop1a, Cep162, Snx14, Chst2, Pcolce2, Gm16127, Gk5, Rnf7, Rasa2, Armc8, Nudt16, Aste1, Nek11, Rbm6, Inka1, Gmppb, Gpx1, Gm37401, Qrich1,
Celsr3, ENSMUSG00000025646, Map4, Nradd, Mlh1, Epm2aip1, 4930520O04Rik, Cmtm6, Gpd1l, Gm2415, Xylb, Sec22c, Ss18l2, Zbtb47, ENSMUSG00000097820, Ano10, Tmem42, Gm9856, Gm49323, Usp27x, Gm14379, Praf2, Tbc1d25, Mid1ip1, Kdm6a,
Uxt, A230072C01Rik, Ndufa1, Rnf113a1, Zbtb33, Utp14a, Htatsf1, Fmr1, ENSMUSG00000098736, Idh3g, Ssr4, Naa10, Fam50a, Igbp1, Jpx, ENSMUSG00000099189, Rlim, Pbdc1, Magt1, Atp7a, Slc25a53, Prps1, Hsd17b10, Prdx4, Pdha1,
Zrsr2, Fancb, Mospd2, Mrpl15, Lypla1, Gm37988, Snhg6, Arfgef1, Slco5a1, Ly96, Kcnq5, Adgrb3, Prim2, 1700001G17Rik, ENSMUSG00000100280, Smim39, Cox5b, Tmem131, Mrpl30, Mitd1, Chst10, Rpl31, Tgfbrap1, AI597479, Fhl2,
Tmeff2, Myo1b, Akap19, Asnsd1, Gm28551, Asdurf, Ccdc150, Mob4, Kctd18, Orc2, Gm15834, Fam117b, Nbeal1, ENSMUSG00000102140, Idh1, Bard1, ENSMUSG00000093956, Tns1, Zfp142, Bcs1l, Zfand2b, Dnajb2, Farsb, Mrpl44, Irs1,
Agfg1, ENSMUSG00000093782, ENSMUSG00000101328, Ptma, Nppc, Hjurp, Ndufa10, Gpc1, Dusp28, Sned1, Bok, Ing5, Gin1, Ppip5k2, Bcl2, Tmem177, Tmem37, Insig2, Gm37174, Pfkfb2, Gm29427, Rassf5, Slc41a1, Nucks1, Slc60a1,
Cdk18, Gm29629, Pik3c2b, Snrpe, Btg2, Ppfia4, Adipor1, Ppp1r12b, Kif21b, Gm15850, Gm26781, Ddx59, 9230116N13Rik, ENSMUSG00000097113, Ro60, Arpc5, Glul, Teddm2, Mir8114, Tdrd5, ENSMUSG00000103705, Sec16b, Cacybp, 4933417C20Rik, Klhl20,
Vamp4, Prrc2c, Gorab, Slc19a2, Gm32391, Gm16565, Tmco1, Pfdn2, Nit1, Opn3, Chml, ENSMUSG00000103367, Drc8, Psen2, Gm31728, Gm38293, H3f3a, H3f3aos, Disp1, Dusp10, 1700056E22Rik, Iars2, Gm37785, Cenpf, Ptpn14,
Angel2, Flvcr1, ENSMUSG00000097845, Tatdn3, Nsl1, Pacc1, Ppp2r5a, Nek2, Gm38037, Slc30a1, 1700034H15Rik, Hhat, Sertad4, Plxna2, Plekhg1, Fbxo5, Shprh, Aig1, Heca, Map3k5, Map7, Myb, Rnf146, Gm30698, Trmt11,
Hey2, Nkain2, Nt5dc1, Traf3ip2os1, Slc60a2b, ENSMUSG00000097890, Slc60a2a, Amd1, Zbtb24, Smpd2, Ppil6, Cd164, Afg1l, Ostm1, Sec63, Cd24a, ENSMUSG00000111377, Popdc3, Gm15934, Popdc1, Ascc3, Nus1, Cep85l, Gm47641, Man1a,
Gm16998, Serinc1, Gcc2, ENSMUSG00000055958, Dnajb12, Slc29a3, Eif4ebp2, Lrrc20, Tspan15, Jmjd1c, Cisd1, Zwint, Ddt, Smarcb1, Chchd10, Pcbp3, Pofut2, Gm10941, Lrrc3, Agpat3, Cstb, Plpp2, Mier2, Polrmt, Arhgap45,
Gpx4, Cbarp, Fam174c, Uqcr11, Abhd17a, Gm29093, Csnk1g2, Mknk2, Mob3a, Izumo4, Dot1l, Timm13, Map2k2, Pias4, Gna11, Sirt6, Aldh1l2, Mterf2, Abtb3, Hsp90b1, ENSMUSG00000092686, Ttc41, Mir7688, Lta4h, Amdhd1,
Ccdc38, Cep83, Cep83os, Cradd, Eea1, Poc1b, Cep290, Tmtc3, Rlig1, Zdhhc17, Tmem19, Lgr5, Cct2, Hmga2, Tbk1, D930020B18Rik, Ppm1h, Mir8104, Lrig3, Gm9111, Pip4k2c, Dctn2, ENSMUSG00000092593, ENSMUSG00000087163, Rbms2,
Cs, Coq10a, Rps26, Ikzf4, Rab5b, Gm31793, Nf2, Thoc5, Nefh, Mrps24, Ykt6, Ddx56, Ogdh, H2az2, Gm11992, Sun3, Ppp3r1, Actr2, Rab1a, Cct4, ENSMUSG00000085665, ENSMUSG00000085167, Fancl, ENSMUSG00000086725, Prorsd1,
ENSMUSG00000085165, Psme4, Pank3, Sgcd, Cnot6, Gfpt2, Rnf130, Mgat4b, Maml1, Hnrnph1, Septin8, Irf1, Slc22a21, Slc22a4, Glra1, Galnt10, Zfp672, ENSMUSG00000087347, Trim11, 2310058D17Rik, Arf1, Wnt9a, Pld6, Alkbh5, Dhrs7b,
Map2k3, Map2k3os, Usp22, Adora2b, Cenpv, Trpv2, Snord49b, Snord49a, 2410006H16Rik, Lrrc75a, Mmgt2, Zfp287, Trim16, 9130213A22Rik, Cyb5d1, Naa38, Fxr2, Mpdu1, Mir1934, Txndc17, 4933427D14Rik, Gm57849, Spns2, Mettl16, Srr,
Smg6, Blmh, Ssh2, Git1, Abhd15, Taok1, Tlcd1, Mir7653, Rab34, Spag5, Ccnq, Lyrm9, Cdk5r1, Brip1, Brip1os, Ints2, Rnft1, Tom1l1, Phb1, Ube2z, Cbx1, Tbkbp1, Mrpl45, Socs7, Pcgf2,
Fbxl20, Gjd3, Top2a, Igfbp4, Klhl10, Nt5c3b, Mlx, Coa3, Cntd1, Aarsd1, Ifi35, ENSMUSG00000065767, Slc25a39, Gpatch8, Gjc1, Eftud2, Dnaaf19, C1ql1, Plcd3, Acbd4, Nsf, Kansl1, Mrc2, Cyb561, Gm9910,
Taco1, ENSMUSG00000085255, Ddx42, Ccdc47, Smarcd2, Ern1, Snord104, Gm22711, ENSMUSG00000105884, Smurf2, ENSMUSG00000099125, Kpna2, 1810010H24Rik, Prkca, Abca5, Nat9, Slc38a12, Sumo2, Gga3, Mrps7, Caskin2, Wbp2, Trim47, Acox1, Ten1,
Snhg16, Snord1c, Pgs1, Cyth1, Baiap2, Gm11767, Cep131, ENSMUSG00000085501, 0610009L18Rik, Actg1, Oxld1, Ccdc137, Ccdc57, Slc16a3, Foxk2, Fn3krp, Fn3k, Tbcd, Itsn2, Gm3625, Mfsd2b, Ubxn2a, Ldah, ENSMUSG00000112694, Rhob,
Rock2, Nol10, ENSMUSG00000114024, Pxdn, Lamb1, Ccdc71l, Sypl1, 4933406C10Rik, F730043M19Rik, Crppa, ENSMUSG00000091007, Strn3, Hectd1, Heatr5a, Dtd2, Nubpl, Gm47552, Pnn, Fkbp3, Fancm, Gm47870, Lrr1, Klhdc1, Sos2, Tmx1,
Psma3, Jkamp, L3hypdh, Pcnx4, Six4, Trmt5, ENSMUSG00000087700, Atp6v1d, Eif2s1, Tmem229b, Vti1b, Zfp36l1, ENSMUSG00000112545, Susd6, Gm47941, Dcaf4, Acot2, Rnf113a2, Acyp1, Ttll5, Erg28, Gstz1, Pomt2, Galc, Gm47439,
Ttc8, Efcab11, Tdp1, Psmc1, Gm10433, Gm48296, Gm10432, Ttc7b, Ppp4r3a, D130020L05Rik, Itpk1, Lyset, Moap1, Ubr7, Gon7, Gm28051, Ddx24, Dicer1, Ppp2r5c, Hsp90aa1, Wdr20, Zfp839, ENSMUSG00000097081, Tnfaip2, Tdrd9,
Kif26a, Tmem179, Clba1, Brf1, 9230104M06Rik, Gm48079, Sp4, Sp8, ENSMUSG00000053499, Dip2c, Mtr, B3galnt2, Gli3, ENSMUSG00000097806, Yae1d1, Gm48778, H2ac14-ps, ENSMUSG00000105238, H2bc14, H2bc12, H2ac12, ENSMUSG00000104608, Mrs2, Mboat1, Dusp22,
Ssr1, Sirt5, Nol7, Mcur1, Jarid2, Mylip, Tpmt, Kdm1b, ENSMUSG00000095214, Fgd3, Ippk, Auh, Cltb, Zfp346, Lman2, Ddx41, ENSMUSG00000114633, Tmed9, Caml, B230219D22Rik, Pcbd2, Naa35, Fancc, Ptch1, Cdc14b,
Zfp708, Zfp759, Zfp595, Zfp874b, Zfp729a, ENSMUSG00000114923, Ice1, Tppp, Ahrr, Zfp825, Gm49763, Rhobtb3, Slf1, 2210408I21Rik, Arb2a, Arrdc3, Rps23, Atg10, Ssbp2, Homer1, Arsb, Gm47210, Zbed3, Hmgcr, Map1b,
Gm26559, Gtf2h2, Ccnb1, Srek1, Erbin, Trappc13, Trim23, Shld3, Ppwd1, Cenpk, Cwc27, Srek1ip1, Smim15, Plk2, Slc38a9, Tmem267, 3110070M22Rik, Abhd6, Kctd6, Ptprg, Atxn7, Gm47794, Ngly1, Ube2e2, Rtraf,
ENSMUSG00000099966, Lrmda, Gm26660, Zmiz1, Gm47920, Arf4, ENSMUSG00000090861, Pde12, ENSMUSG00000096052, Mir7672, Pbrm1, Gnl3, Nt5dc2, Nisch, Dph3, Oxnad1, Ero1a, Styx, Ddhd1, Mir5131, Cgrrf1, ENSMUSG00000061510, Wdhd1, Socs4, Gm49150,
Lgals3, Parp2, Rpph1, Zfp219, Gm49086, Gm49256, Ap1g2, Carmil3, Tinf2, Gm49067, Rabggta, Cbln3, Khnyn, Rnf17, Pspc1, Mtmr6, Ints6, Wdfy2, Mir8098, Zfp395, Dpysl2, Gm5464, Chmp7, Rhobtb2, Bin3,
Gpalpp1, Nufip1, Tsc22d1, Dgkh, Vwa8, Naa16, Kbtbd7, Elf1, Diaph3, Tbc1d4, Rbm26, Gpc6, Dzip1, Dnajc3, Prkaa1, Rictor, Lifr, Gdnf, Amacr, Mtmr12, Basp1, Gm5468, Myo10, Marchf11, Trio,
Ropn1l, Gm49208, Ywhaz, Cthrc1, Eny2, Nudcd1, Ebag9, Sybu, Has2os, Cyrib, ENSMUSG00000099958, Mafa, Gfus, Dgat1, Catsperq, Zfp7, Gm49527, Rpl8, Zfp647, Eif3d, Tst, Kctd17, Gm36738, Card10, Triobp,
Gm10863, Tmem184b, Josd1, Rps19bp1, Sgsm3, Aco2, Phf5a, Smdt1, ENSMUSG00000075511, Pnpla3, Mir6392, Phf21b, Fbln1, Trabd, 1810021B22Rik, Mapk12, Chkb, ENSMUSG00000079242, Gm44502, Yaf2, Prickle1, Ccnt1, ENSMUSG00000091050, Cacnb3, Rnd1,
Lmbr1l, 4930578M01Rik, Tuba1c, Spats2, Prpf40b, Cers5, ENSMUSG00000090500, Dazap2, ENSMUSG00000097093, Cela1, Acvr1b, Zfp740, Rarg, Pcbp2, Gm10830, ENSMUSG00000101356, Zfp263, Tfap4, Pam16, Dnaja3, Hmox2, Txndc11, Zc3h7a, Mir193b, Parn,
Mir484, Ppm1f, Sdf2l1, Yeats2, Ap2m1, Abcf3, Gm15760, Clcn2, Polr2h, Liph, P3h2, 4632428C04Rik, Tmem44, Lsg1, Ppp1r2, Gm49736, Gm46560, Tnk2, Lrch3, 1700007L15Rik, Itgb5, Ccdc14, Pdia5, Rabl3, Gtf2e1,
Gsk3b, Nfkbiz, Nxpe3, Pcnp, Tmem45a, Gm15839, Nit2, ENSMUSG00000097876, ENSMUSG00000097896, Gbe1, Cct8, B130034C11Rik, Gm49704, Eva1c, Synj1, Ifnar2, Donson, Gm10785, Rcan1, Runx1, Setd4, Cbr3, Dop1b, Gm49797, 3300005D01Rik,
Acat2, Tcte2, Afdn, Gm49936, Gm6712, Lnpep, Zfp948, Zfp213, Paqr4, Amdhd2, ENSMUSG00000085185, Ntn3, E4f1, Mlst8, Unkl, Tsr3, Gnptg, Ciao3, Wdr90, Mettl26, Pigq, Ergic1, Gm26885, Btbd9, Gm50240,
Abcg1, Ndufv3, Gm50108, Pknox1, ENSMUSG00000093323, ENSMUSG00000088406, ENSMUSG00000097305, Brd4, Gm26549, Akap8l, Gnl1, Prr3, Crisp2, Cenpq, Mmut, Cd2ap, Runx2, 1600014C23Rik, Mrps18a, Mrpl2, Klc4, Cul7, Mrps10, Tomm6, Tomm6os,
Rftn1, Mpnd, Sema6b, Safb2, Safb, Gtf2f1, ENSMUSG00000109739, Khsrp, ENSMUSG00000117335, Washc1, Arhgap28, Myl12a, Gm49909, Smchd1, Spdya, Ehd3, Ttc27, Crim1, ENSMUSG00000117648, Cebpzos, Cyp1b1, Sos1, ENSMUSG00000117431, Ppm1b, 1110020A21Rik,
Prepl, Camkmt, Ttc7, 4833418N02Rik, Bambi, Jcad, Svil, Zeb1, ENSMUSG00000063087, ENSMUSG00000103138, Rbbp8, Gm50069, Gprasp3, Rmc1, Ttc39c, Gm50063, Cabyr, Kctd1, Zfp397, Galnt1, Tpgs2, AW554918, Stard4, Gm10548, Srp19,
Egr1, Ctnna1, Ankhd1, ENSMUSG00000103081, Pcdhgc3, Arap3, Gnpda1, Rbm27, Gm4013, Dpysl3, Fem1c, Tnfaip8, Snx2, Prrc1, Dctn4, Rbm22, Rps14, Hmgxb3, Ablim3, Adrb2, Gm9949, Nars1, Ccbe1, Gm15958, Ptpn2,
Cep192, 4930549G23Rik, 4930503L19Rik, Stard6, Smad4, Lipg, Gm20544, Ctif, Zbtb7c, Ier3ip1, ENSMUSG00000117732, Ark2n, ENSMUSG00000056682, Kmt5b, Kdm2a, Syt12, Zdhhc24, B4gat1, Gm50388, Rin1, Efemp2, Cfl1, Ap5b1, ENSMUSG00000079467, Rasgrp2,
Gpr137, Bad, Fkbp2, Mark2, Spindoc, ENSMUSG00000099923, Gm25855, Gm25894, ENSMUSG00000108414, Nxf1, Taf6l, Ints5, Fads2, Fads1, Lrrc10b, Mrpl16, Patl1, Osbp, Tle4, Cep78, C130060C02Rik, Vps13a, ENSMUSG00000046388, Ostf1, Nmrk1,
Carnmt1, 2410080I02Rik, Ak3, Plgrkt, A930007I19Rik, Brd10, Lipo3, Fas, Kif20b, Tnks2, Btaf1, Marchf5, Cep55, ENSMUSG00000069554, Slc35g1, Aldh18a1, Gm27042, Ccnj, Pik3ap1, Frat1, Marveld1, Golga7b, Cwf19l1, Lzts2, Npm3,
Gm15491, Hps6, Fbxl15, Sufu, Add3, Smndc1, ENSMUSG00000117768, Smc3, Rab11fip2, ENSMUSG00000091378, Cacul1, ENSMUSG00000092655, Prdx3, Dclre1c, Suv39h2, Rbm17, Il15ra, Ankrd16, Fbh1, Pter, Vim, St8sia6, Arl5b, Nsun6, Enkur,
Thnsl1, Psd4, Nelfb, Ndor1, Tmem203, Man1b1, Dpp7, Paxx, Ajm1, Ubac1, Lhx3, Gpsm1, Inpp5e, Sec16a, 0610009E02Rik, Snora17, Snhg7os, Gm25541, Gm13421, Mrps2, Setx, Med27, Coq4, Trub2, Sptan1,
Endog, Tor1b, Abl1, Gm13427, LOC139307843, Uck1, Dnm1, Gm37169, Mvb12b, Gapvd1, Psmd5, Stom, Lhx2, Rpl35, Qtman, Lypd6, Rif1, Wdsub1, Mettl5, ENSMUSG00000085735, Dlx2, Wipf1, Ift70a1, Plekha3, Sestd1,
Cwc22, Dnajc10, Slc43a1, Celf1, Arhgap1, Zfp408, Hsd17b12, Ldlrad3, Abtb2, Lmo2, Prrg4, Eif3m, Bdnf, Emc4, Katnbl1, Arhgap11a, Gpr176, Chst14, Knl1, Gm14137, Chac1, Zfp106, Tubgcp4, Zscan29, Golm2,
Gm14019, Gatm, Slc30a4, Cep152, Gabpb1, ENSMUSG00000098024, Usp50, Ncaph, Snrnp200, 1810024B03Rik, Stard7, ENSMUSG00000103957, Morrbid, Anapc1, Chchd5, Nop56, Cpxm1, Slc4a11, Pcna, ENSMUSG00000087377, Cds2, Macrod2, Kif16bos, Dstn, Rrbp1,
Dtd1, Ninl, Ttll9, Plagl2, Pofut1, Dnmt3b, ENSMUSG00000079000, Efcab8, Cbfa2t2, Eif2s2, Edem2, Mmp24os1, Mtcl2, Samhd1, Rpn2, Mroh8, Ctnnbl1, Tti1, Rprd1b, Bpi, Gm25129, Pkig, Acot8, Zswim3, Slc35h1,
Zfp334, Trp53rka, Trp53rkb, Arfgef2, Kcnb1, 1110018N20Rik, Rnf114, Nfatc2, Rae1, ENSMUSG00000098342, ENSMUSG00000098535, Ctsz, Lsm14b, Lama5, Rps21, Mir3091, Slco4a1, Dido1, Tpd52l2, Dnajc5, Prpf6, Pcmtd2, Ythdf3, Gyg1, Pld1,
Sec62, ENSMUSG00000097786, Zmat3, Pik3ca, Acad9, Bbs7, Larp1b, Platr4, D3Ertd751e, Slc7a11, 5031434O11Rik, Rfxap, Nbea, Tsc22d2, Lekr1, ENSMUSG00000103620, Ccnl1, Gm37305, Mlf1, Schip1, 1110032F04Rik, Gm17641, Tmem144, Trim2, Mrpl24,
Hcn3, Mtx1, ENSMUSG00000086389, Gm55835, Gatad2b, Cgn, Zfp687, ENSMUSG00000085956, Pip5k1a, Adamtsl4, ENSMUSG00000097204, Txnip, ENSMUSG00000087610, Polr3gl, Rbm8a, 6330549D23Rik, Prkab2, Vangl1, ENSMUSG00000089916, Sike1, Gm24223, Rap1a, Wdr77, Atp5pb, Gm42890,
Dennd2d, 2010016I18Rik, Slc6a17, Ahcyl1, Csf1, Gstm1, Atxn7l2, Wdr47, Eeig2, Prmt6, ENSMUSG00000105509, Slc72a1, Snx7, ENSMUSG00000057359, Mir760, ENSMUSG00000105057, Usp53, Sec24d, Snora24, ENSMUSG00000104960, Tram1l1, Arsj, Pitx2, Egf, Sec24b,
Cisd2, Manba, Ppp3ca, Mir1956, Rap1gds1, Kyat3, Gtf2b, Ccn1, ENSMUSG00000097183, Dnajb4, Fubp1, St6galnac3, Ptger3, Depdc1a, Tmem68, Tgs1, Plag1, Chchd7, Bpnt2, Otud6b, Wwp1, Faxc, ENSMUSG00000046219, Gm11906, Map3k7,
Casp8ap2, Ankrd6, Slc35a1, Dnaja1, Mir207, ENSMUSG00000056412, B4galt1, Rpp25l, Galt, Dnajb5, Pigo, Atp8b5, Ccdc107, Rmrp, Zbtb5, 1700055D18Rik, Fbxo10, Shb, Msantd3, Zfp189, Mrpl50, Fsd1l, Tmem38b, Txn1, Lpar1,
Ecpas, Susd1, Snx30, Prpf4, Cdc26, Rgs3, Whrn, Atp6v1g1, Mpdz, Zdhhc21, Bnc2, Cntln, Rraga, Klhl9, Gm26566, Mtap, Atg4c, Alg6, Cachd1, Ak4, Dnajc6, Echdc2, Osbpl9, Ttc39a, Ttc39aos1,
Cdkn2c, Cmpk1, Gm24045, Efcab14, ENSMUSG00000028698, Mutyh, Toe1, Hpdl, Kif2c, Rnf220, Eri3, Cdc20, Slc2a1, P3h1, Rimkla, Ppie, Yrdc, 1110065P20Rik, Dnali1, Snip1, Meaf6, Gm12932, Stk40, 5730409E04Rik, Zmym6,
Rbbp4, Zbtb8os, Nkain1, ENSMUSG00000084869, Med18, Eya3, Wasf2, Gpr3, Map3k6, Hmgn2, Cep85, Maco1, Rsrp1, Clic4, Srrm1, Rcan3, Gale, Eloa, ENSMUSG00000059291, Rap1gap, Alpl, Hp1bp3, Mul1, Ubr4, Fbxo42
